positive regulation of transcription initiation by RNA polymerase II
Homo sapiens, Harmonizome dataset GO Biological Process Annotations 2025

Link: http://amigo.geneontology.org/amigo/term/GO:0060261
Set type: biological process
Association: gene-biological process associations from curated gene annotations
Measurement: association by literature curation

Genes (55):
DHX36, GTF2A1, GTF2A2, HNF1A, HNF1B, KAT8, MBD4, MED10, MED11, MED12, MED13, MED14, MED15, MED16, MED17, MED18, MED19, MED20, MED21, MED22, MED23, MED24, MED25, MED26, MED27,
MED28, MED29, MED30, MED31, MED4, MED6, MED7, MED8, MED9, NKX2-5, PAXIP1, PSMC6, SRF, TAF1, TAF10, TAF11, TAF12, TAF13, TAF2, TAF3, TAF4, TAF4B, TAF5, TAF6, TAF7,
TAF8, TAF9, TBP, TP53, ZNHIT1
